PMC3251560__F7
Homo sapiens, Harmonizome dataset PFOCR Pathway Figure Associations 2023

Class IA PI3Kinase Regulatory Subunit, p85A, Mediates Mast Cell Development through Regulation of Growth and Survival Related Genes (Pathway Figure Optical Character Recognition, )

Study: PMC3251560
Link: https://pfocr.wikipathways.org/figures/PMC3251560__F7.html
Set type: pathway

Genes (20):
- BPGM (bisphosphoglycerate mutase)
- STAT3 (signal transducer and activator of transcription 3)
- SPATA6 (spermatogenesis associated 6)
- INCENP (inner centromere protein)
- PRR14 (proline rich 14)
- LEPR (leptin receptor)
- TAOK3 (TAO kinase 3)
- ARHGEF3 (Rho guanine nucleotide exchange factor 3)
- RORC (RAR related orphan receptor C)
- H3C14 (H3 clustered histone 14)
- TRIM24 (tripartite motif containing 24)
- TMF1 (TATA element modulatory factor 1)
- HNF4A (hepatocyte nuclear factor 4 alpha)
- CKM (creatine kinase, M-type)
- RORA (RAR related orphan receptor A)
- ADIPOR2 (adiponectin receptor 2)
- MKI67 (marker of proliferation Ki-67)
- DSN1 (DSN1 component of MIS12 kinetochore complex)
- FER (FER tyrosine kinase)
- POFUT1 (protein O-fucosyltransferase 1)
